Gene list: MP_PETECHIAE
Species: Mus musculus
Database: MSigDB 2026.2.Mm, Mammalian Phenotype Ontology
Description: very small blood spots or splotches that appear especially in skin as a result of localized hemorrhage
Exact source: MP:0008816

Members (11):
Aip Bmp10 Egfr Fbln1 Fermt3 Gab1 Gpr4 Itgb3 Megf8 Pdgfrb Rasa3
